3-hydroxybutyrate dehydrogenase activity
Xenopus tropicalis, Gene Ontology annotations

Catalysis of the reaction: (R)-3-hydroxybutanoate + NAD+ = acetoacetate + H+ + NADH.

Identifier: GO:0003858
Parent terms: is a oxidoreductase activity, acting on the CH-OH group of donors, NAD or NADP as acceptor
Aspect: molecular function
Evidence codes: IBA biological aspect of ancestor; IEA electronic annotation

Genes annotated directly (3):
- cse1l (CSE1 chromosome segregation 1-like): enables, IBA
- bdh2 (3-hydroxybutyrate dehydrogenase 2): enables, IEA; IBA
- bdh1a (3-hydroxybutyrate dehydrogenase, type 1 A): enables, IEA
